# ARHGEF10

Organism: Homo sapiens
Source: Harmonizome dataset Pathway Commons Protein-Protein Interactions
Set type: interacting protein
Association: protein-protein associations from low-throughput or high-throughput protein-protein interaction data
Measurement: association by data aggregation

Rho guanine nucleotide exchange factor (GEF) 10. This gene encodes a Rho guanine nucleotide exchange factor (GEF). Rho GEFs regulate the activity of small Rho GTPases by stimulating the exchange of guanine diphosphate (GDP) for guanine triphosphate (GTP) and may play a role in neural morphogenesis. Mutations in this gene are associated with slowed nerve conduction velocity (SNCV). Alternative splicing results in multiple transcript variants. [provided by RefSeq, Apr 2015] (NCBI Entrez Gene Database, 9639)

Genes (64):
TCOF1, KDM4A, RHOA, PPIB, AHCYL2, STK11, WDR70, ZBTB33, BOP1, PSME4, DMWD, TP53, CRTAP, POLR2G, CTNND1, USP1, POLR2I, TARBP1, PPP1R9A, RAD51AP1, DKC1, EIF3A, SART3, PHLPP2, COPG1,
MYCBP2, AP3M1, SUPT6H, EIF3H, CSNK2B, ZNF639, TRMT11, SHQ1, CUL4B, NAF1, C11orf58, IWS1, WDR20, RHOB, NOP10, P3H1, PABIR2, GPN3, GPN1, CD2AP, NRF1, KIF3B, CSNK2A1, BCR, ZBTB2,
AHCYL1, PPP1R9B, YLPM1, UBR5, SET, USP12, NELFE, PHLPP1, CSNK2A2, PSME3, NHP2, WRN, RHOC, WDR48

Link: http://www.ncbi.nlm.nih.gov/gene/9639
